Gene set: PMC7413421-pone.0237222.s002.xlsx-Up M-Alternate ID
Species: Homo sapiens
Database: Enrichr library Rummagene signatures
Study: PMC7413421
Set type: gene sets mined from supplementary tables of open-access papers
Resource: https://rummagene.com/

Labelled up (22):
- ALCAM (activated leukocyte cell adhesion molecule)
- ANPEP (alanyl aminopeptidase, membrane)
- CCN1 (cellular communication network factor 1)
- CTSL (cathepsin L)
- CTSV (cathepsin V)
- GZMB (granzyme B)
- GZMH (granzyme H)
- HSPG2 (heparan sulfate proteoglycan 2)
- L1CAM (L1 cell adhesion molecule)
- LDLR (low density lipoprotein receptor)
- LNPEP (leucyl and cystinyl aminopeptidase)
- LRP8 (LDL receptor related protein 8)
- MMP1 (matrix metallopeptidase 1)
- NPNT (nephronectin)
- PCDH1 (protocadherin 1)
- PNP (purine nucleoside phosphorylase)
- PSMA1 (proteasome 20S subunit alpha 1)
- S100A13 (S100 calcium binding protein A13)
- SDC4 (syndecan 4)
- SERPINA6 (serpin family A member 6)
- SRGN (serglycin)
- TFRC (transferrin receptor)
